GO term: sulfate:bicarbonate antiporter activity
Species: Canis lupus familiaris
Database: Gene Ontology annotations
Description: Enables the transfer of a solute or solutes from one side of a membrane to the other according to the reaction: sulfate(out) + bicarbonate(in) = sulfate(in) + bicarbonate(out).
Identifier: GO:0015383
Synonyms: sulfate:hydrogencarbonate antiporter activity; sulphate:bicarbonate antiporter activity
Parent terms: is a solute:inorganic anion antiporter activity; is a secondary active sulfate transmembrane transporter activity; is a bicarbonate transmembrane transporter activity
Aspect: molecular function
Evidence codes: IEA electronic annotation

Genes annotated directly (1):
- SLC26A1 (solute carrier family 26 member 1): enables, IEA
